Organism: Homo sapiens
Source: miEAA, NPInter precursor

microRNAs (2):
- hsa-mir-6807
- hsa-mir-24-1

microRNA set: NONHSAG024458
